Set: CCK81
Species: Homo sapiens
Database: Harmonizome dataset CCLE Cell Line Gene Mutation Profiles
Description: cell line derived from large_intestine (Cancer Cell Line Encyclopedia)
Set type: cell line
Association: gene-cell line associations by mutation of gene in cell line
Measurement: gene mutation by hybrid capture sequencing

Genes (442):
AAK1, ABCA3, ABCC3, ABCC4, ABL2, ACACA, ACACB, ACKR3, ACVR1, ACVR2A, ADAM22, ADAM28, ADAMTS18, ADCK1, ADCK5, ADGRB1, ADGRG4, AFDN, AFF1, AFF3, AFF4, AIFM3, AKAP12, AKAP6, AKAP9,
AMHR2, ANKK1, APC, AR, ARAF, ARID1A, ATR, ATRX, AURKC, BAG4, BAP1, BAX, BCL3, BCL9, BIK, BIRC5, BIRC6, BLNK, BMP2K, BMP4, BMPR1A, BMPR2, BRAF, BRCA1, BRCA2,
BTG1, BTK, BUB1, CACNB2, CAMK4, CAMKK2, CASK, CASP1, CBFA2T3, CCL4, CCND2, CCNE1, CCNT1, CCR4, CCR5, CCR6, CDC73, CDH1, CDH3, CDK11B, CDK13, CDK14, CDK2, CDK8, CEP43,
CHD1, CHD8, CHEK2, CHIC2, CHUK, CIC, CIITA, CIT, CLK3, CLTC, CLTCL1, CNTN6, CNTRL, COL14A1, COQ8A, CREBBP, CRTC1, CSF1R, CSNK1D, CTNNB1, CTSS, CUBN, CXCL12, CXCR4, CYP1B1,
CYP24A1, DBF4, DFFA, DLC1, DLL1, DMPK, DNAH8, DOCK3, DRD2, DST, DYRK1A, ECM1, EGFR, EIF2AK4, EIF3A, EIF4A1, EIF4B, EIF4G1, EIF5A, ELK1, EML4, EPHA10, EPHA2, EPHA4, EPHA5,
EPHA6, EPHB2, EPHB4, EPHB6, EPS15, ERBB2, ERBB3, ERBB4, ERC1, ERCC6, ETV1, EXT1, EXT2, F8, FANCD2, FBN2, FBXW7, FCRL4, FER, FFAR2, FGFR2, FKBP1A, FLI1, FLNA, FLNC,
FLT1, FN1, FOXP1, FUS, GATA1, GLI1, GLI2, GLI3, GNRH1, GPR183, GRIA3, GRIN2A, GRIN2B, GSK3A, GUCY2C, HAPLN1, HDAC6, HECW1, HERC2, HIF1A, HIPK4, HMMR, HNF1A, HSP90B1, IFNA2,
IGFBP5, IL1R2, IL6ST, ILK, INHBA, IRAK2, IRS1, ITGB1, ITGB4, ITPR2, JAK1, JARID2, JUNB, JUND, KAT6A, KCNH2, KLK7, KMT2A, KMT2C, KSR1, KSR2, KTN1, LAMA1, LAMP1, LATS2,
LEMD1, LIMK2, LMNA, LMTK1, LRP1B, LRP6, LRRC7, LRRK1, LRRK2, LZTR1, MAF, MAML2, MAML3, MAP2K6, MAP3K1, MAP3K20, MAP3K5, MAP3K6, MAP3K7, MAPK4, MAPK7, MAPKAPK3, MAST4, MAX, MCF2,
MCM3AP, MDM2, MDM4, MERTK, MFSD2A, MINK1, MLH1, MLLT10, MLLT3, MLLT6, MN1, MOK, MRE11, MRTFA, MSH2, MSH3, MSI2, MTMR11, MTOR, MYH11, MYLK, MYO18B, MYO3A, MYO3B, MYT1,
N4BP2, NACA, NAV3, NBN, NCAM1, NCKIPSD, NCOA2, NCOA3, NEDD9, NEK3, NEK5, NEK9, NEXMIF, NF2, NFIA, NIPBL, NOTCH2, NOTCH3, NOTCH4, NPAT, NPM1, NPR1, NPR2, NPRL2, NR1H2,
NR2F1, NR3C1, NRBP1, NSD1, NSD2, NSD3, NTRK3, NUP98, OBSCN, OLFM4, OR2L13, OXSR1, PAK3, PAPPA, PAX3, PAX5, PCM1, PCSK7, PDE4DIP, PDGFB, PDGFRA, PDIK1L, PEAK1, PGR, PHF3,
PI4KA, PIGU, PIK3C2A, PIK3C2B, PIK3CA, PIK3R4, PIKFYVE, PIM2, PIP4K2A, PKN1, PKN2, PKN3, PLAG1, PLCG2, PLK1, PLK2, PMS1, PMS2, POLG, POMK, PORCN, POU5F1B, PPM1E, PREX2, PRKAR1B,
PRKCA, PRKDC, PRRX1, PSEN2, PSKH2, PTEN, PTK2B, PXN, RABEP1, RAPGEF2, RASGRF1, RASGRF2, RBBP8, RBL1, RECQL4, RELA, REM1, RGL4, RGS22, RHOA, RICTOR, RIF1, RIMS2, RIPK4, ROBO1,
ROBO2, ROCK1, RPGRIP1, RPL22, RPS6KA2, RPS6KA4, RPS6KL1, RPTOR, RRM2, RUNX1, SACS, SCRIB, SCYL1, SCYL3, SEPTIN9, SERPINB1, SET, SGK1, SGK3, SKIL, SKP2, SLCO4A1, SMAD4, SMARCA4, SMG1,
SMO, SNX19, SOX2, SPEN, SRPK1, STAT3, STAT5B, STAT6, STK25, STK31, STK32B, STK38, SULF1, TAF15, TAF1L, TBCK, TBX22, TCF12, TCF3, TEC, TEK, TENM1, TET2, TEX14, TFDP1,
TG, THBS3, TIAM1, TLK1, TLR3, TMPO, TNFSF11, TNK2, TNKS2, TOX, TP53, TP53RK, TRIM33, TRIO, TRIP13, TRPM7, TRPS1, TSC2, TSHR, TSSK1B, TTN, TYK2, UBR5, ULK1, ULK4,
VAV1, VCPIP1, VDR, VPS13B, WNK1, WNK2, WNK4, WRN, XPA, YAP1, YES1, ZAP70, ZBTB16, ZMYM2, ZNF423, ZNF521, ZNF668
